Organism: Drosophila melanogaster
Source: FlyEnrichr library GO Biological Process GeneRIF
Set type: genes linked to the term through PubMed papers that mention both

Genes (11):
- alpha-Spec (alpha Spectrin)
- Ae2 (Anion exchanger 2)
- hh (hedgehog)
- toy (twin of eyeless)
- en (engrailed)
- hb (hunchback)
- wg (wingless)
- sqd (squid)
- cup (cup)
- sgg (shaggy)
- Mad (Mothers against dpp)

Gene list: anterior region determination (GO:0007355)
